# presynaptic active zone cytoplasmic component

Organism: Danio rerio
Source: Gene Ontology annotations
Aspect: cellular component
Evidence codes: IBA biological aspect of ancestor

A specialized region below the presynaptic membrane, characterized by electron-dense material, a specialized cytoskeletal matrix and accumulated (associated) synaptic vesicles.

Genes annotated directly: is active in, IBA (4):
- erc1a (ELKS/RAB6-interacting/CAST family member 1a)
- erc1b (ELKS/RAB6-interacting/CAST family member 1b)
- rimbp2b (RIMS binding protein 2b)
- rims3 (regulating synaptic membrane exocytosis 3)

Further genes annotated to more specific terms (2):
- pclob (piccolo presynaptic cytomatrix protein b)
- bsnb (bassoon (presynaptic cytomatrix protein) b)

Identifier: GO:0098831
Synonyms: cortex of presynaptic active zone; presynaptic zone cortex
Parent terms: is a cell cortex region; part of presynaptic active zone
Child terms with annotated genes: cytoskeleton of presynaptic active zone (2)
